Organism: Rattus norvegicus
Source: Rat Genome Database disease ontology annotations
Evidence codes: ISO sequence orthology

Genes annotated directly (1):
- Dsc2 (desmocollin 2): ISO from CTD; ISO from OMIM; ISO from ClinVar PMID:16199547

Disease: arrhythmogenic right ventricular dysplasia 11
An arrhythmogenic right ventricular dysplasia that has material basis in heterozygous mutation in the desmocollin-2 gene (DSC2) on chromosome 18q.
Identifier: DOID:0110082
Synonyms: ARRHYTHMOGENIC RIGHT VENTRICULAR CARDIOMYOPATHY, TYPE 11; ARVC11; ARVD11; familial arrhythmogenic right ventricular dysplasia 11; familial arrhythmogenic right ventricular dysplasia 11, and mild palmoplantar keratoderma with or without woolly hair; familial arrhythmogenic right ventricular dysplasia 11, with mild palmoplantar keratoderma and woolly hair
Parent terms: is a arrhythmogenic right ventricular cardiomyopathy
